Organism: Homo sapiens
Source: ChIP-Atlas target genes
Method: ChIP-seq peaks within 1 kb of the transcription start site, averaged over public experiments; at most 1,000 genes are listed

Genes ranked by mean peak score (58):
OPLAH, NDUFAB1, MTRNR2L2, DNAJB4, WDR74, ZSCAN31, SEC24C, TBX6, CLPX, TSLIG1, RBBP4, SIRT4, ATP5F1E, NAGLU, LZTR1, NPAS4, THAP12, GVQW3, MTRNR2L8, NUP214, MPND, UFD1, CDC45, EIF2S1, ATP6V1D,
USP17L5, USP17L30, USP17L29, USP17L28, USP17L27, USP17L26, USP17L25, USP17L24, MED15, CTNNB1, TYW2, NTPCR, GTF2H4, LSM10, ARID4A, STRIP1, VDAC2, IFTAP, FEM1A, CYP4F11, CCRL2, CENPS-CORT, CENPS, WASHC2C, POLDIP3,
BAG6, GPATCH3, TRMT2A, RANBP1, GP1BB, SDF2L1, UNK, PLK3

Factor: TCFL5 (transcription factor like 5)
